# GO0000910 cytokinesis

Organism: Homo sapiens
Source: miEAA, miRWalk GO mature

microRNAs (106):
- hsa-let-7b-5p
- hsa-let-7c-5p
- hsa-let-7d-5p
- hsa-let-7e-5p
- hsa-let-7g-5p
- hsa-miR-1-3p
- hsa-miR-100-5p
- hsa-miR-101-3p
- hsa-miR-103a-3p
- hsa-miR-106b-5p
- hsa-miR-10a-5p
- hsa-miR-10b-5p
- hsa-miR-122-5p
- hsa-miR-1226-3p
- hsa-miR-1229-3p
- hsa-miR-124-3p
- hsa-miR-125a-5p
- hsa-miR-125b-5p
- hsa-miR-1260b
- hsa-miR-1296-5p
- hsa-miR-1301-3p
- hsa-miR-1307-3p
- hsa-miR-130b-3p
- hsa-miR-132-3p
- hsa-miR-133a-3p
- hsa-miR-138-5p
- hsa-miR-141-3p
- hsa-miR-142-3p
- hsa-miR-145-5p
- hsa-miR-146a-5p
- hsa-miR-148b-3p
- hsa-miR-149-5p
- hsa-miR-151a-3p
- hsa-miR-155-5p
- hsa-miR-16-5p
- hsa-miR-17-3p
- hsa-miR-17-5p
- hsa-miR-181a-5p
- hsa-miR-186-5p
- hsa-miR-18a-3p
- hsa-miR-18a-5p
- hsa-miR-18b-5p
- hsa-miR-192-5p
- hsa-miR-193b-3p
- hsa-miR-196a-5p
- hsa-miR-19b-3p
- hsa-miR-200a-3p
- hsa-miR-200b-3p
- hsa-miR-200c-3p
- hsa-miR-203a-3p
- hsa-miR-21-5p
- hsa-miR-210-3p
- hsa-miR-214-3p
- hsa-miR-215-5p
- hsa-miR-218-5p
- hsa-miR-221-3p
- hsa-miR-222-3p
- hsa-miR-23a-3p
- hsa-miR-23b-3p
- hsa-miR-24-3p
- hsa-miR-25-3p
- hsa-miR-26a-5p
- hsa-miR-26b-5p
- hsa-miR-27a-3p
- hsa-miR-296-3p
- hsa-miR-29b-3p
- hsa-miR-30a-5p
- hsa-miR-30c-5p
- hsa-miR-30d-5p
- hsa-miR-31-5p
- hsa-miR-324-3p
- hsa-miR-330-5p
- hsa-miR-331-3p
- hsa-miR-335-5p
- hsa-miR-340-5p
- hsa-miR-34a-5p
- hsa-miR-361-5p
- hsa-miR-373-3p
- hsa-miR-374b-5p
- hsa-miR-423-3p
- hsa-miR-424-5p
- hsa-miR-425-5p
- hsa-miR-429
- hsa-miR-455-3p
- hsa-miR-483-3p
- hsa-miR-484
- hsa-mir-491
- hsa-miR-491-5p
- hsa-miR-503-5p
- hsa-miR-505-3p
- hsa-miR-542-3p
- hsa-miR-548b-3p
- hsa-miR-584-5p
- hsa-miR-615-3p
- hsa-miR-7-5p
- hsa-miR-708-5p
- hsa-miR-760
- hsa-miR-874-3p
- hsa-miR-877-3p
- hsa-miR-877-5p
- hsa-miR-9-5p
- hsa-miR-92a-1-5p
- hsa-miR-92a-3p
- hsa-miR-93-5p
- hsa-miR-98-5p
- hsa-miR-99a-5p
